L-leucine metabolic process
Mus musculus, Gene Ontology annotations

The chemical reactions and pathways involving L-leucine, 2-amino-4-methylpentanoic acid.

Identifier: GO:0006551
Synonyms: L-leucine metabolism
Parent terms: is a branched-chain amino acid metabolic process; is a proteinogenic amino acid metabolic process
Child terms with annotated genes: L-leucine catabolic process (12); L-leucine biosynthetic process (1)
Aspect: biological process
Evidence codes: IMP mutant phenotype

Genes annotated directly (2):
- Dao (D-amino acid oxidase): acts upstream of or within, IMP PMID:15026304
- Bcat2 (branched chain aminotransferase 2, mitochondrial): acts upstream of or within, IMP PMID:14755340; IMP PMID:17767905

Further genes annotated to more specific terms (11):
- Auh (AU RNA binding protein/enoyl-coenzyme A hydratase)
- Bcat1 (branched chain aminotransferase 1, cytosolic)
- Bckdha (branched chain ketoacid dehydrogenase E1, alpha polypeptide)
- Bckdhb (branched chain ketoacid dehydrogenase E1, beta polypeptide)
- Bckdk (branched chain ketoacid dehydrogenase kinase)
- Dbt (dihydrolipoamide branched chain transacylase E2)
- Hmgcl (3-hydroxy-3-methylglutaryl-Coenzyme A lyase)
- Hmgcll1 (3-hydroxymethyl-3-methylglutaryl-Coenzyme A lyase-like 1)
- Ivd (isovaleryl coenzyme A dehydrogenase)
- Mccc1 (methylcrotonoyl-Coenzyme A carboxylase 1 (alpha))
- Mccc2 (methylcrotonoyl-Coenzyme A carboxylase 2 (beta))
